Organism: Homo sapiens
Source: KEA3, GTEx.coexp library
Content: genes co-expressed with the kinase across GTEx samples

Co-expressed genes (299):
TXK, MPEG1, TPP1, TMC6, FCGR3A, CCL24, TMEM26, SLC15A3, GIMAP2, CRYBB1, MTHFD2P1, LINC01537, FCGR2B, C1QB, TRAPPC3L, CARD11, HLA-DRB1, SH2B3, PREX1, TMEM156, ADAP2, NLRC5, UNC93B1, PARVG, CD74,
HLA-F, CD84, BTN3A2, CYBC1, ITGAD, LRTM1, LINC01781, MS4A7, CD2, ABCA9-AS1, GNAI2, IFNAR2, VENTX, CD8A, LGALS9, SCIMP, LILRA1, CCR1, IL10RA, ADGRE4P, PLCB2, AIF1, RNF213, LY86, BANK1,
CD72, IL2RA, CMTM7, HLA-DRB6, GSDMD, GZMK, RASGRP2, CXCL13, CYBB, HLA-DPA1, ARAP1, ITGAL, CNPY3, RNASET2, DNASE1L3, GMIP, CD19, PTPN18, MICAL1, FPR3, CYBA, NLRC3, LRRC25, PTPRCAP, HYAL2,
MAFB, TBC1D10C, ARPC1B, UNC13D, DOCK2, IFI30, IRF8, CCM2L, GIMAP5, NAPSB, PTPN6, LINC02461, GIMAP1, IL24, CTSC, NDST2, BTN3A1, GDPD2, NPY1R, SP140L, PPT1, LTB, FES, CD4, LAPTM5,
RENBP, NRROS, DENND4B, EXOC3L1, CASP10, HLA-DMB, CORO1A, CD1C, SASH3, CNR2, OR5AK2, NPL, RASAL3, CD5L, LILRB4, LINC00926, CR2, NOS3, SLC7A7, GRK2, CLEC7A, FCRL1, MYO9B, SIGLEC8, IRF9,
CD52, HMOX1, GIMAP6, CD1D, PLEKHO2, SYK, GSAP, CTSZ, IFNGR1, CCND3, SIGLEC12, SLCO2B1, CTSS, HCP5, LST1, TMC8, CD33, STAB1, CABP4, CARD16, AKNA, ACAP1, DOCK8, LAIR1, CR1,
FCMR, LIPA, TRIM22, TLX1NB, GIMAP4, PTPRC, LYVE1, CCR5, ARHGEF1, THEMIS2, PDLIM2, CXCR5, NCKAP1L, PRR5, RNF166, SLAMF8, CD79B, IL12RB1, CD180, RHOH, SLAMF6, P2RY6, LCP2, LILRA4, CMKLR1,
PRR5L, FOLR2, HLA-A, SIPA1, GVINP1, HLA-DPB1, USF1, TRIM14, RCSD1, PLA2G7, HAVCR2, CERKL, NECAP2, FKBP15, CD68, GDPD5, TAPBP, MS4A4E, FHOD1, TCIRG1, KLHL6, MS4A4A, NIBAN3, PCED1B, TMEM106A,
GPR34, UCP2, BTK, SH3TC1, HLA-DMA, PIK3CD, GIMAP7, CALHM6, GRAP, CARD8, ITGB2, KLRK1, MCOLN1, C1QC, CORO7, COTL1, ZNF831, ICAM2, RGL1, CD86, FCRL2, ARHGAP30, ACKR5, WIPF1, BTN3A3,
PSMB8-AS1, RHBDF2, PSAP, NOX5, CD37, STAB2, CIITA, FCGRT, GIMAP8, ITGB2-AS1, DOK2, GAB3, JAK3, MFNG, VAV1, CARD9, C1QA, ARHGAP45, CPVL, TBXAS1, ARHGAP4, VCAM1, LIMD2, FMNL1, LILRB5,
CASP1, ADA2, LINC02260, LILRB2, SPIC, ADPGK, LILRB1, HLA-DOA, PSTPIP2, PARP15, PDE2A, SPATA13, FLI1, INPP5D, STK10, TRAF3IP3, HLA-DRA, ABI3, TLX1, ARHGAP9, MS4A6A, IL18BP, RNASE6, MAN2B1, SIGLEC10,
NR5A1, CD163L1, FERMT3, LINC02422, LINC01470, FCRL3, HLA-DOB, P2RX5, ATG16L2, HCLS1, PDE6G, CETP, ARHGAP25, FGD2, IKZF1, AOAH, NTN4, CD163, MARCHF1, DENND1C, LINC02138, TYK2, TFEC, PIK3R5

Kinase: CSF1R (colony stimulating factor 1 receptor)
